Phenotype: Elongated sella turcica
Species: Homo sapiens
Database: Human Phenotype Ontology gene annotations
Identifier: HP:0005463
Parent terms: is a Deformed sella turcica

Genes with this phenotype in their diseases (1):
- NOTCH2 (notch receptor 2): acroosteolysis dominant type (OMIM:102500)
